BIM3 binding targets
Arabidopsis thaliana, Plant Cistrome DAP-seq (O'Malley et al. 2016)

Family: bHLH
Product: BES1-interacting Myc-like protein 3
GEO sample: GSM1925750
Assay: DAP-seq on native, methylated leaf genomic DNA
Peaks: 156
Target rule: peak summit from 1,000 bp upstream to 200 bp downstream of the gene start

Genes with a peak near their start (94):
AAH, APO3, AT1G05030, AT1G12150, AT1G12160, AT1G20870, AT1G20875, AT1G48440, AT1G52325, AT1G52430, AT1G52950, AT1G61910, AT1G62420, AT1G65110, AT1G65120, AT1G70950, AT1G72820, AT1G73885, AT1G77100, AT1G78990, AT1G80865, AT2G01023, AT2G07360, AT2G20470, AT2G31010,
AT2G36885, AT2G41160, AT2G42640, AT2G43140, AT2G43180, AT2G44920, AT2G47560, AT3G03320, AT3G05130, AT3G06895, AT3G22660, AT3G48200, AT3G48660, AT3G58640, AT3G59650, AT3G60340, AT4G00030, AT4G01245, AT4G01270, AT4G02160, AT4G02425, AT4G11730, AT4G31070, AT4G31080, AT4G35850,
AT5G05965, AT5G12980, AT5G16140, AT5G16800, AT5G26600, AT5G37340, AT5G37350, AT5G61940, AT5G61950, AT5G64710, AT5G65380, ATL4, BAM7, BGAL17, BIM2, BTS, CKB2, ckl12, CRU2, DPE1, E1 ALPHA, EDA8, ERF1-2, FaTA, LCAT3,
MGP3, MIR164c, MIR861, MPK9, ORTHL, PGLCT, PLMT, POP4, PYL3, RAD23A, RAD23C, ROPGEF4, scpl16, SD3, SDN2, SIR, SR34b, STE14A, TOPP7
